# PrpR iModulon

Organism: Mycobacterium tuberculosis H37Rv
Source: iModulonDB, dataset modulome
Method: independent component analysis of an RNA expression compendium
Expression variance explained: 0.53%

Member genes:
- Rv1128c: hypothetical protein [Defense mechanisms]
- prpR (Rv1129c): transcriptional regulator [Transcription]
- prpD (Rv1130): 2-methylcitrate dehydratase [Function unknown]
- prpC (Rv1131): methylcitrate synthase PrpC [Energy production and conversion]
- Rv1132: hypothetical protein [Function unknown]

Regulator: prpR
Function: Transcription factor that is involved in catabolism of short chain fatty acids via gloxylate and methylcitrate cycle
Category: Central Carbon
Overlap with the known regulon: precision 0%, recall 0%
